# cortical microtubule organization

Organism: Sus scrofa
Source: Gene Ontology annotations
Aspect: biological process
Evidence codes: IEA electronic annotation

A process that is carried out at the cellular level which results in the assembly, arrangement of constituent parts, or disassembly of structures formed of microtubules and associated proteins in the cell cortex, i.e. just beneath the plasma membrane of a cell.

Genes annotated directly: involved in, IEA (6):
- EZR (ezrin)
- KANK1 (KN motif and ankyrin repeat domains 1)
- KIF21A (kinesin family member 21A)
- PAFAH1B1 (platelet activating factor acetylhydrolase 1b regulatory subunit 1)
- PPFIA1 (PTPRF interacting protein alpha 1)
- TLN1 (talin 1)

Identifier: GO:0043622
Synonyms: cortical microtubule cytoskeleton organization; cortical microtubule organisation
Parent terms: is a cortical cytoskeleton organization; is a cytoplasmic microtubule organization
